Compound: PD227519
Species: Homo sapiens
Database: Probes & Drugs

Targets (4):
- LMNA (lamin A/C): biochemical pActivity 4.45
- RAB9A (RAB9A, member RAS oncogene family): biochemical pActivity 6.15
- RORC (RAR related orphan receptor C): biochemical pActivity 4.8
- SMN1 (survival of motor neuron 1, telomeric): biochemical pActivity 4.9
